# HCC364

Organism: Homo sapiens
Source: Harmonizome dataset Klijn et al., Nat. Biotechnol., 2015 Cell Line Gene Expression Profiles
Set type: cell line
Association: gene-cell line associations by differential expression of gene across cell lines
Measurement: gene expression by RNA-seq

cell line derived from lung (Cancer Cell Line Encyclopedia)

High expression (1612):
LOC143666, DRC12, VPS37D, CEBPD, RNF39, NOL3, PPP4R1L, CFAP43, PARP3, PLXNA3, BLTP1, DBP, CIMAP1B, ELMO3, ZNF83, BHLHE40, GSAP, FAM89B, DUSP1, ADAMTS13, MNMIP1, PCSK4, PRSS53, SEMA4B, FBXL2,
TRADD, SHB, VKORC1, MTMR11, PMM1, ZNF358, RASSF7, FAM13A-AS1, DTX2, TOM1, NR1D1, SEC24B, XKR8, TMF1, ARRDC3, ZNF449, PFKFB3, BTBD2, KLF6, PPP2R5B, TCEA3, RRAS, PBX4, ATP8B3, GALNT12,
UBC, DNAH5, ZFR2, CCNDBP1, WSB1, FAXDC2, LRSAM1, HPS3, TBC1D8B, CHD2, NR1H2, NPRL2, POFUT4, FBXL9P, PML, ZFP36L1, FAM13A, AHNAK2, LIN37, SLC5A2, SNX33, FOSB, LMNTD2, LOC692247, ARHGAP27P1,
SNORD14D, MT1X, ORAI3, JMJD1C-AS1, BCKDK, YIPF2, MBOAT2, STX4, IDUA, PLAT, MTSS2, NFKBIZ, STK36, SNORD14C, CIB1, FAM193B, ENO2, RAB33B, GTF2IRD1, ANKRD36C, HEMK1, TIPARP-AS1, HSD3B7, GOLGA2, CLK1,
RELA, GIPR, NCKIPSD, ZNF579, RUSF1, FBXW5, FCHSD1, TANC2, SEC31A, LOC100507217, PTPN23, SNX21, TMEM42, NRBP2, INSIG2, DHRS3, NBEAL1, CFAP96, OPTN, MT-TF, NR3C2, DLGAP4, SEC14L2, RNF214, UBXN6,
FAM149B1, VRK2, ABCA1, UBA7, OSER1, FAM114A1, PHF1, TSC22D2, DYNC2I1, DNAH2, VEGFA, TPCN1, CDK20, NUB1, NAA80, MATN1-AS1, SLC9A5, MXD1, MIR210HG, TTC21A, INO80B-WBP1, MNT, LPIN3, PPP1R13L, TBC1D17,
APBB3, TBC1D3, SCO2, NDRG1, KLF7, MIR637, CREBRF, EPHA10, CLIP4, MBD5, LINC00342, BNIP3L, CRELD1, ICAM1, FHIP2B, DIP2A, HOOK2, AHDC1, BTBD8, LRRC42, TMEM25, SNORD14E, CFLAR-AS1, TICAM1, ARLN,
LMBR1L, GPR108, SEC24A, CLK3, INO80B, CCDC9, DNAJB1, EFNA5, SLC35E1, PLEKHM1P1, ZNF646, TRNAU1AP, SBNO2, ALDOC, PFKFB4, ANKRA2, TYMP, CACNB1, IL15, RNF145, MIER2, BBLN, ANKRD37, SLC25A22, RNF215,
OCEL1, IL17RC, MIR23AHG, CNOT8, TBC1D25, IGIP, ALS2CL, TTC9C, NEURL2, SNUPN, TMEM8B, P4HA1, IQSEC2, ZNF836, IFT172, TBL2, CFLAR, ZNF25, TECPR2, RBM7, ZC3H6, GOLGA3, KDM3A, SMYD5, HSF4,
FGD6, KDELR3, BLZF1, NICOL1, DNAAF19, BBS7, ZNF846, ZNF524, ZNF395, WASF2, SLC27A1, PPP1R15A, ARFGAP1, P2RX4, NAMPT, CLDN12, ZBTB4, LOC440434, SNTA1, ABCA7, RBPMS, FLT3LG, JRKL, ELP1, BCL3,
HSPA6, SERINC4, MKNK2, PHYKPL, MON2, CDC42EP2, NCK1, ARL6IP5, IRAK2, ERRFI1, CIAO2B, RFX1, BBS9, ADHFE1, SMARCD3, SLC9A7, ANKRD24, ZNF862, BCL9L, FUCA1, MEX3D, PARP16, DNAJC30, WBP1, COG5,
VAC14-AS1, RHBDL2, CACNB3, LPCAT4, ARHGAP21, PPARA, RPS27, DDX41, FAM168A, CUEDC1, PJA2, CLK4, DEDD2, LMTK3, PARP6, ANKMY2, CAMLG, GPX4, SPATA6L, DDIT3, BACH1, MANBA, ANKZF1, CCDC149, DRD4,
SLC25A37, ROBO3, HBP1, CASK, TRIP10, IL15RA, MAP3K6, TTBK2, DCST2, GRAMD1A, INAFM1, ERO1A, MYO9A, TMEM150A, ALKBH7, POM121C, LTBP3, LAMB2, EOLA1-DT, RETREG2, POFUT2, CFB, ZDHHC17, TRPC1, HINFP,
CLBA1, TIPARP, ADGRE5, EEF1AKMT3, RBM43, FEM1C, SMAD3, NFKBIL1, DHDDS, MAPK8IP3, SLC75A1, SPACA9, NRIP1, LZTFL1, TNIP1, IFT25, ZNF805, PPIL3, TTLL3, ANO8, CPD, MLLT10, TSLIG3C, ZNF160, ZFPL1,
TRPC4AP, STXBP2, PLEKHG4, PKN1, P4HTM, FHIP1A, ZNF319, ECHDC2, RGS11, SAMD8, UVSSA, FHIP1B, UFSP2, PNRC1, NUMBL, SPAG4, FAM3C, CCDC174, SIPA1, KMT2A, TNFRSF1A, ACBD5, STAT4, RNF19B, MIGA1,
GRID2IP, UBE2B, NISCH, RAB40C, CCNG2, ARHGAP45, LDHD, PICALM, ACBD3, SNX15, BMP1, NOXA1, ZBTB47, ANKRD36, MTMR3, CEP290, NFE2L2, STBD1, ZSWIM8, ZSWIM8-AS1, JUND, PLIN2, MYL5, ANKIB1, TMUB1,
AAMDC, FAM47E-STBD1, NAPSA, BET1L, GALT, FOXJ2, TMEM120A, ANKRD42, PLEKHH3, MZF1, HILPDA, STX1A, APBA3, VEZT, TRPT1, PRX, P4HA2, PITX1, DENND6B, ANKRD36B, PIP5KL1, KLF3-AS1, ATP2B4, RETSAT, BAHD1,
DHDH, TMEM184B, PNPLA2, TBC1D10A, FCGBP, PATL1, TAF1D, WDR19, MOSPD3, DPYSL2, RAB24, DAPK1, CCNI, LOC100652999, PIGV, NEK1, MLXIP, CASP4, PARD3, MAFF, NAB2, TRIOBP, MAPK11, GFPT2, NRP1,
SCARF1, ICAM5, MAGIX, SCAI, AOPEP, HYAL3, ATF7, ZFP36, TNFRSF10B, LOC100506486, SLC2A1, AKAP9, IRF7, CNNM4, SCAMP1, PPDPF, STING1, RSF1, SYTL1, MST1, ZNF282, TCP11L2, ST7-OT4, RESF1, CFAP36,
EVA1B, TNIP2, HPCAL1, DCTN4, AZIN2, KDM4C, BCKDHA, ATG16L2, LOC100507071, VPS11, CYBRD1, MORC3, RALGDS, SETD5, PEX12, MIR4315-2, IFI27L2, STX12, RBM5-AS1, MYADM, TMEM44, CAPN10, CERT1, POLD4, BICDL3P,
B3GNT4, ALPK1, ASB3, AHCYL2, EPOR, BATF2, KCTD7, INTS12, PCGF1, AUH, RFFL, TRIQK, SGMS2, DENND4C, NFIL3, EPS8L2, TSC1, SNORC, C10orf55, ZNF185, PFKP, LOC100131132, MAP3K13, MATN1, BRI3,
PTPRH, IAH1, ING4, USP25, ATOSB, GGT7, SCNN1D, SHF, KLHDC8B, ATF7IP, NPHP3-ACAD11, CATSPERG, COXFA4L3, TMEM91, STAM, C1R, GPR75-ASB3, PITPNM3, ST6GALNAC6, YPEL1, GATAD1, FAM219A, NPEPPS, CES2, CP,
TMEM259, SLC5A3, MINDY2, LINC00663, TNFAIP2, HMGCL, CFAP69, SCAPER, PDXDC2P, PRRC1, STARD9, TSPO, CSRNP1, RNPEPL1, SNORD15A, KDM4B, DAPK3, ZMYM6, IFITM2, DNAL4, PPFIA4, FBXL8, FNDC3B, WBP2, LRRC37B,
MT1F, AJM1, AMN, LOC728730, SERTAD2, GLIS3, POLR3D, DALRD3, ASB14, RARA, STOM, KIAA1217, SENP7, SLC25A23, CCDC71L, GBP2, KIAA0319L, SAT1, LDLR, CSNK1A1, C3, ATM, FNIP1, POT1, TSEN34,
ARMC10, CCDC7, ZC3H12A, THAP8, IFT52, CYP27B1, DYNC1LI2, KDELR1, SMURF1, CD151, METTL27, SCNN1A, ZFAND5, RNF169, DDHD2, GGN, ATF2, DLG5, GOLGA5, R3HDM2, LOC729737, MPI, CUL7, APAF1, PLP2,
DCDC2B, HDAC10, MIR2110, LRRC37BP1, METTL26, KMT2E, PLEKHM1, DENND11, SYNJ1, KMT2C, LINC00957, MAP4, LMF2, MTHFR, LOC646626, LPAR2, FASTK, RTN4RL2, ZNF766, APPL1, ATXN2, HRH1, ARHGAP12, SPATA20, GOLM2,
NOL4L, NBAS, ZNF581, USP35, CIRSR, GDPD5, SUPT5H, CDCP1, ZFYVE19, ATF3, NELFA, CEP95, SNHG12, SERINC3, MBD6, ZNF550, CCDC186, KLF10, TOP6BL, RABAC1, BBS2, MCUB, MAP3K12, OSMR, ACOT8,
LILRB3, C3orf18, GOLGB1, POLR2J2, SPG11, ARHGAP24, JOSD2, PPP3CA-DT, EXOC4, CLCF1, TULP3, GOLGA1, EGLN3, TRIB1, ESYT2, PHPT1, OSBPL7, PLXNB2, ELL2, PELI3, DEPP1, SMARCAL1, RAD51L3-RFFL, WIPF2, TKT,
TMEM263, TM4SF1, ECE1, C11orf71, HLA-F-AS1, RHOF, CCDC191, STS, ABLIM3, TMEM120B, ATP9A, TNNT1, CRIPAK, MICAL3, GSDMB, ZNF217, ZNF70, KIAA1191, COQ8B, PRSS8, HEATR6, ACAD11, C20orf144, WFDC3, MAP3K8,
ZSWIM4, MT-TV, SCMH1, DNAJB2, CYB561D2, MIR4653, LENG9, NUMA1, PGLS, ZDHHC9, TCEA2, SRI, SPICE1, FHOD1, ALDH1A3, PTK6, AP2A2, CTSF, ARCN1, FZR1, SNORD97, ITPKA, ABCA2, CLMN, CEP164,
AGAP2-AS1, FAM220A, PLAU, MAMDC4, TOLLIP, ITGA2B, SNAPC3, TUBGCP6, ZSWIM1, APP, GYS1, B4GALNT4, BCL2L15, ZMYND10, LTBR, BRAF, RIN1, TNFSF9, DDIT4, CDK5RAP3, VEGFB, CCDC88B, SHFL, ZNF555, SRD5A3,
ODAD1, TMEM39A, SIK1, GIGYF1, LPCAT1, LOC100652768, ZNF784, VWA7, AFMID, IFT46, WDR37, CEP57, NPHP3, RNF111, TMEM232, RAD52, TCIRG1, DHX58, CLSTN3, H6PD, CCDC106, LINC01000, SEC24D, RSPRY1, HDAC6,
RPH3AL, PGGHG, ZNF436-AS1, TLE6, GOLGA2P5, EZH1, EMILIN3, HCFC2, BSDC1, ZFAND6, ASPH, CCNL1, CAMK2D, GADD45A, BIRC3, NOTCH2NLA, LPP, SH3BP2, RABGEF1, GPX1, SHISA5, ARF4, SORBS3, CC2D1B, UBE2Q2,
GFPT1, MET, SLC4A9, LOC100505951, BCL6, TMEM167B, FBXO16, BCL10, RAB11FIP5, TRAPPC11, RNASE4, CLIP2, FRY, INTS3, TRIM4, AHNAK, HEATR5B, PLCD1, CPNE2, ST3GAL5, GTF2IRD1P1, LOC401052, ZNF230, ELL, RASA1,
ZER1, LIMCH1, GLRX, MSMO1, RSRP1, SLU7, RALB, EBLN3P, WDR13, MIR4750, EXOC1, ASL, RLF, EHD2, DMTF1, CALCOCO1, NFKBID, DOCK6, BAIAP2L1, SGTB, TSC22D4, TTC23L, PLA2G4C, SLC25A29, ANG,
SGCE, LTBP4, FANCL, DGKD, ATXN7, MPST, MYO15A, ITCH, ELF3, ZNF865, ZNF177, TBC1D9B, KCTD9, ZNF526, CDC42BPB, PITRM1-AS1, PHC3, SDC4, HMGXB3, LOC100294362, ZAN, KLF4, KIFC2, YME1L1, ARHGEF10,
RAB18, SNORD37, MIR324, ARAP1-AS2, ARHGEF10L, RUFY1, STK16, SKAP2, EIF1, ASXL1, POLR2J3, CDNF, RIPK4, MARK4, ZNF414, MALINC1, UBAP1, GPR146, PNPLA7, ANO9, JUNB, EEIG1, YJU2B, RFNG, INTU,
ATG9B, MMS19, SYS1-DBNDD2, EPC1, MOV10, PITPNC1, FBXO44, ZNF699, PBX3, SLC24A1, CA11, PPP2R2A, ARHGEF3, MRI1, COL17A1, GPR107, CROCC, C4B_2, CELF5, TMEM53, SIAH1, SIRT2, RAB6A, ARRDC2, TBC1D2,
NOTCH2, MST1P2, CEP70, C4B, FKBP8, C4A, ZBTB20, YEATS2, TMEM101, RINT1, GAPDH, SLC35H1, MRC2, ZCCHC7, RPUSD4, MEIS2, NMRK1, EHBP1L1, RGL3, EML3, JAK3, ARMCX3, B3GNT5, KLHL26, PPM1M,
LOC100507156, NHERF2, ZNF226, ADGRG2, TMSB10, TP53BP1, CBX7, ZNF264, ROPN1L, PLOD2, EXPH5, PTPN12, DYNC2H1, DENND3, RIBC1, ZNF432, ZNF446, KCTD11, ZNF225, ACBD4, CHKB, STAT6, GAA, LRRC23, GET1,
LRP5L, ZNF222, ZNF844, ZBTB18, CAPN2, RAB5A, PRKD2, NRN1L, ZNF559-ZNF177, NBPF10, POLK, ARAP1, DMAP1, FAS, SNORD59A, PER1, LOC100507577, TNFSF12, S100A6, SYNPO, SLC25A41, YPEL3, MXI1, MAST1, AVL9,
DNAJC4, NUCB1, HMGN2P46, ARFGAP3, LRP1, PKD1, HDLBP, GPR68, NFATC2, LOX, FAM193A, ECSIT, PRMT2, RCOR1, DENND5A, ABITRAM, ABTB1, CIC, MED16, MGST1, MYO1E, PIM3, CELSR1, RNF187, NIPAL3,
NGLY1, GLS, IKBKB, TMEM35B, CEP112, IFT122, HIPK2, UCKL1, WDR31, CCDC24, ADAMTSL5, CAST, ZNF841, KBTBD3, CFAP20DC, TNFSF10, CTBS, FCHO2, ATN1, UPK3BL1, TCAF2, HELZ2, TTC12, ZNF621, MIDN,
PTEN, DDX50, PLAUR, STOML1, CSNK1E, CEP126, COPG1, HDAC11, SELENOM, MST1R, ZRSR2, PXK, AK8, SYF2, CARD19, ST3GAL1, DBNDD2, LOC100630923, MARCHF2, MAST2, FER1L4, CHD9, FBH1, FOSL2, THAP6,
ZCCHC4, GEM, ANO6, IFI27, MAPRE3, NET1, NFX1, ANKMY1, TBC1D23, TCTN2, MAP3K15, RBPJ, MED15, WDFY3, TTC3, STK10, LINC-PINT, SPTY2D1, TIGD6, RASA4CP, TMEM144, CCDC148, MIR616, INF2, GNAI2,
SIX5, PCAT6, C8G, CWF19L2, FUT2BP, ARRDC3-AS1, NR3C1, AZI2, NR4A2, GOLGA4, NPHP1, PRKRIP1, SLC26A11, FAM219B, YPEL2, ALDH3B1, TSPAN31, TNFRSF14, IFRD1, ELOVL6, EPB41L4A-AS1, PROSER2, HIP1R, TP53BP2, JCAD,
RAB3A, RBCK1, GDPGP1, STX10, ATXN3, CNKSR1, JUN, PON2, CD274, FAM162A, TTC9, LASP1NB, TRANK1, MUC1, MIR3911, ARMCX3-AS1, YIF1B, CASP10, C12orf76, FBXL12, DOCK5, ZBTB41, NCOA6, PAK1, OGFR,
PNMA2, IFNGR2, STEAP2, NEDD4, MIR630, PRRT2, SFI1, ZNF384, PPP1R3B, LPIN2, CTSA, BIRC2, DYNLRB1, SECISBP2L, TRIM23, TSPAN15, ZBTB43, BBS1, CGNL1, RUFY2, ZP3, IRF2BP2, MIB2, STX5, DNAH1,
FOS, LDLRAD2, CACFD1, TMEM234, HIC1, CREB3, CPEB4, SH3GL1, ANKRD16, C8orf82, XRRA1, GALNT18, ZNF426, DPYD, TBKBP1, TMEM51, RELB, MSANTD4, LTN1, TRIO, GPSM1, TMEM165, DUS4L, SNX27, TBC1D22A,
ERGIC1, TMEM43, AGRN, ESYT1, FOXH1, CA13, ARL5B, LRRC70, HSPB1, PRRT3, LOXL2, PCMTD1, VEZF1, SLC66A3, SLC41A2, MATCAP1, TDRD7, SLC16A3, NME7, DPY19L2P2, NF1, TRIM52, SLC35E2B, DHX40, LAMTOR3,
IRF3, SLC4A1AP, ALG12, AASS, DEAF1, TRAPPC5, MED8, SLC25A43, LNPK, CAMK2N2, CEP89, INTS4, CYP51A1-AS1, STAT2, SMG7-AS1, VAMP8, PLPPR2, CCDC90B, CIZ1, TM9SF4, SLC37A3, YIF1A, MIR564, SNORD19, BLVRB,
WASHC2C, PGM1, LAMB3, CLEC4A, TLK1, VAMP4, UBE2Q2P1, CEP250, BRK1, KCNMB4, YBX3, RASD2, RNF149, KYAT1, TAF9B, NOS1AP, GCOM1, NORAD, ZNF442, ARFIP1, XKR9, GMIP, H1-0, DENND2B, KIF7,
SEMA3F-AS1, R3HCC1, LIF, SRPRA, RBM5, MRPL55, ENG, MRPS6, POU6F1, BEND7, CHPF2, PPARD, TMC5, PSAP, AURKC, NPR3, CD27-AS1, STAU1, POLB, SEC13, SPATS2L, LOC100131564, STX2, ZNF487, BET1,
CD79A, KCTD21-AS1, TCN2, BBC3, ZNF436, AP4B1, LOC100289561, IFITM1, WDR27, GALE, CDKN2D, ATP6AP1L, KLHDC10, LOC100132287, MYBL1, CD55, BCL2A1, ANTXR2, GNRH1, UPF2, ARL1, PRICKLE3, PRDX5, USO1, RASA4B,
UBE2H, ARMC5, KCTD6, SPACDR, JMJD6, DCAF10, LINC00847, CLINT1, STXBP1, CFL1P1, PNPLA8, ZNF585A, CXCR5, FBXL13, UHRF2, HKDC1, CXorf38, TTLL1, COPB1, STAM2, WASL, LRIG2, SGCB, AP4M1, RAB11B-AS1,
RASSF4, ALG1L2, KLF11, PARP10, GALNT3, CDK18, SP100, MINDY3, NARF, KLC4, PLD3, TCTA, AP3S1, INO80D, CSAD, REEP3, CCDC82, FCHSD2, PICK1, TSPAN4, VPS13C, GALNT4, QPCTL, SLC23A3, UBE2R2,
GPR157, CCT6A2P, CIRBP-AS1, TNFRSF10A, CCS, RCOR3, UBE4A, SFXN3, RBL2, MAPKBP1, SOCS3, MAN1B1, SIDT2, REEP2, CCT6A3P, LOC493754, TRABD2A, ACSS2, ODAD4, TMEM134, ZFYVE1, BTAF1, PRR7, WDPCP, SAMTOR,
MYO15B, ZFAND2B, ZFP90, QSOX1, MZT2B, OSBPL2, ADCK2, GCC2, NAAA, SNORD95, PBXIP1, PRAF2, FOXP1, CBFA2T2, MAOA, SSPOP, GNA15, SERPINF2, CEBPB, FBXO8, RTL8C, NFIC, ZNF653, TMUB2, S1PR2,
CLDND1, KLHL17, GPAT2, PGRMC2, RPS6KA3, MSANTD3, LOC100508329, ZNF341, NAGK, KCNN4, SMPDL3A, RASA4, SECTM1, LOC100130691, RBSN, WDSUB1, OCLM, YPEL5, PSD3, MBOAT7, RECQL5, FN3K, RASA2, GGA1, MIR671,
PEX1, LINC00933, PATJ, GNB2, SQOR, HSBP1L1, LETM2, THG1L, PLEKHN1, HSPG2, ZNF483, ACVR1, MRNIP, LURAP1L, GOLPH3L, CCDC159, ITGA1, MALAT1, MKRN1, SLC4A7, SHARPIN, LOC100131691, RTN2, ALCAM, ARFGEF1,
HK2, CAPN12, CD276, NPHP3-AS1, LOC730098, FSTL3, ZNF565, PTPRE, ADK, ANGPTL4, SUPT7L, ANGPTL6, EFNA3, SNORA70, MED10, CTSK, RTL8A, NKTR, RNF44, LINC01023, RAB3D, SHC1, CD74, THBS3, STAP2,
TRIM47, MARCHF8, B3GNT9, MICOS13, ALG9, SYTL3, GPCPD1, ZNF33A, AFF4, HAS3, HDAC5, CASTOR1, ZNF525, KAT6B, PLAAT4, CLSTN1, CLCN6, MGLL, C19orf33, PRKAR2A-AS1, NCOR2, MELTF-AS1, UPP1, MCU, SYNE4,
BAZ2A, RNF24, ZNF616, PDK1, POC1B-GALNT4, CWC15, ACTR1B, ZNF654, BNIP3, NDUFAF3, SSBP2, LMBRD2, PORCN, ATG16L1, SIN3B, SCYL1, ZNF335, TGFB2, LIMK1, DLG3, CORO2A, TMEM245, RHPN2, CEP72, DCP1A,
CHST6, C8orf58, XAB2, NRP2, KCTD21, FPGS, COL11A2, IZUMO4, CLIC2, FGFRL1, CSF1, INPP5B, NPC2, DMXL2, ARNT, YY1AP1, HMBOX1, EOLA2-DT, IPMK, CNOT12, TES, CNOT4, COL6A2, MGAT4B, DNAJC1,
RBM48, IDS, PCP2, SLC67A1, DPF2, KIFAP3, DCBLD2, ABI1, LOC644794, ZNF438, SYS1, ZFAS1

Low expression (26):
- PPIL1 (peptidylprolyl isomerase like 1)
- KPNA3 (karyopherin subunit alpha 3)
- PCNA (proliferating cell nuclear antigen)
- CTPS1 (CTP synthase 1)
- LRR1 (leucine rich repeat protein 1)
- ELAVL1 (ELAV like RNA binding protein 1)
- PSMC3 (proteasome 26S subunit, ATPase 3)
- TUFM (Tu translation elongation factor, mitochondrial)
- PCNA-AS1 (PCNA antisense RNA 1)
- SOCS4 (suppressor of cytokine signaling 4)
- EMC8 (ER membrane protein complex subunit 8)
- SPRTN (SprT-like N-terminal domain)
- PSMD1 (proteasome 26S subunit, non-ATPase 1)
- MPV17L2 (MPV17 mitochondrial inner membrane protein like 2)
- LTV1 (LTV1 ribosome biogenesis factor)
- CCT3 (chaperonin containing TCP1 subunit 3)
- KPNA2 (karyopherin subunit alpha 2)
- CHD1L (chromodomain helicase DNA binding protein 1 like)
- PGP (phosphoglycolate phosphatase)
- MIR4721 (microRNA 4721)
- MGME1 (mitochondrial genome maintenance exonuclease 1)
- PRIM2 (DNA primase subunit 2)
- AIFM1 (apoptosis inducing factor mitochondria associated 1)
- CENPN (centromere protein N)
- SNRPD1 (small nuclear ribonucleoprotein D1 polypeptide)
- VCP (valosin containing protein)
